# positive regulation of TORC2 signaling

Organism: Caenorhabditis elegans
Source: Gene Ontology annotations
Aspect: biological process
Evidence codes: IBA biological aspect of ancestor

Any process that activates or increases the frequency, rate or extent of TORC2 signaling.

Genes annotated directly (1):
- otub-4 (ubiquitinyl hydrolase 1): involved in, IBA

Identifier: GO:1904515
Synonyms: positive regulation of TORC2 signal transduction; up regulation of TORC2 signal transduction; up regulation of TORC2 signaling; up-regulation of TORC2 signal transduction; up-regulation of TORC2 signaling; upregulation of TORC2 signal transduction
Parent terms: is a positive regulation of TOR signaling; is a regulation of TORC2 signaling
Regulates: positively regulates TORC2 signaling
